GO term: formate-tetrahydrofolate ligase activity
Species: Candida parapsilosis CDC317
Database: Gene Ontology annotations
Description: Catalysis of the reaction: ATP + formate + tetrahydrofolate = ADP + phosphate + 10-formyltetrahydrofolate.
Identifier: GO:0004329
Synonyms: 10-formyl-THF synthetase activity
Parent terms: is a ligase activity, forming carbon-nitrogen bonds
Aspect: molecular function
Evidence codes: IEA electronic annotation

Genes annotated directly (1):
- MIS12 (Mis12p): enables, IEA
